Organism: Homo sapiens
Source: TFLink, small-scale evidence (part 2 of 2)

Targets, continued:
- ITGAV: chromatin immunoprecipitation assay, inferred by curator [ReMap, TRRUST]; PMID 29087512, 29126285, 23319049, 12136940
- ITGAX: chromatin immunoprecipitation assay, inferred by curator [ReMap, TRRUST]; PMID 29087512, 8649405, 29126285, 7678251
- ITGB2: chromatin immunoprecipitation assay, inferred by curator [ReMap, TRRUST]; PMID 29087512, 29126285, 8670251
- ITGB3: chromatin immunoprecipitation assay, inferred by curator [ReMap, TRRUST]; PMID 29087512, 29126285, 23319049
- IVL: chromatin immunoprecipitation assay, inferred by curator [ReMap, TRRUST]; PMID 29126285, 29087512, 9512462, 15191537
- KCNH2 (potassium voltage-gated channel subfamily H member 2): chromatin immunoprecipitation assay, inferred by curator [ReMap, TRRUST]; PMID 29087512, 29126285, 17311278
- KCNQ2: inferred by curator [TRRUST]; PMID 29087512, 20926649
- KCNQ3: inferred by curator [TRRUST]; PMID 29087512, 20926649
- KCTD11: chromatin immunoprecipitation assay, inferred by curator [ReMap, TRRUST]; PMID 29087512, 29126285, 20591193
- KDR: chromatin immunoprecipitation assay, inferred by curator [ReMap, TRRUST]; PMID 29087512, 29126285, 16678129
- KIF2C: chromatin immunoprecipitation assay, inferred by curator [ReMap, TRRUST]; PMID 29126285, 29087512, 18440323
- KISS1: inferred by curator [TRRUST]; PMID 16260418, 29087512, 16964286
- KIT: chromatin immunoprecipitation assay, inferred by curator [ReMap, TRRUST]; PMID 9834219, 29087512, 29126285
- KLF8: inferred by curator [TRRUST]; PMID 29087512, 18353772
- KLK3: inferred by curator [TRRUST]; PMID 29087512, 15708372
- KLKB1: inferred by curator [TRRUST]; PMID 29087512, 15708372
- KRT14: inferred by curator [TRRUST]; PMID 29087512, 22911849
- KRT16 (keratin 16): inferred by curator [TRRUST]; PMID 29087512, 12954631
- KRT18: chromatin immunoprecipitation assay, inferred by curator [ReMap, TRRUST]; PMID 7537848, 29087512, 10094831, 29126285
- KRT19 (keratin 19): chromatin immunoprecipitation assay, inferred by curator [ReMap, TRRUST]; PMID 29126285, 29087512, 10859317
- KRT5: chromatin immunoprecipitation assay, inferred by curator [ReMap, TRRUST]; PMID 29126285, 29087512, 12024040
- LAMA1: chromatin immunoprecipitation assay, inferred by curator [ReMap, TRRUST]; PMID 17141338, 29087512, 29126285
- LCAT: chromatin immunoprecipitation assay, inferred by curator [ReMap, TRRUST]; PMID 9610763, 29087512, 29126285
- LDHA: chromatin immunoprecipitation assay, inferred by curator [ReMap, TRRUST]; PMID 29087512, 9723176, 29126285
- LDHC: chromatin immunoprecipitation assay, inferred by curator [ReMap, TRRUST]; PMID 18930904, 29087512, 29126285
- LDLR: chromatin immunoprecipitation assay, inferred by curator [ReMap, TRRUST]; PMID 29087512, 29126285, 16303770
- LEP: inferred by curator [TRRUST]; PMID 29087512, 18559540
- LMO4 (LIM domain only 4): chromatin immunoprecipitation assay, inferred by curator [ReMap, TRRUST]; PMID 23291272, 29087512, 29126285
- LORICRIN: inferred by curator [TRRUST]; PMID 12200429, 29087512
- LOXL4: chromatin immunoprecipitation assay, inferred by curator [ReMap, TRRUST]; PMID 29087512, 29126285, 18949373
- LPL: inferred by curator [TRRUST]; PMID 29087512, 9788252, 18793716
- LRP5 (LDL receptor related protein 5): inferred by curator [TRRUST]; PMID 20141633, 29087512
- LSP1: chromatin immunoprecipitation assay, inferred by curator [ReMap, TRRUST]; PMID 9257843, 29087512, 29126285
- LTBP4: chromatin immunoprecipitation assay, inferred by curator [ReMap, TRRUST]; PMID 23741501, 29087512, 29126285
- LTC4S: chromatin immunoprecipitation assay, inferred by curator [ReMap, TRRUST]; PMID 10919991, 10722737, 29087512, 29126285
- LTF: inferred by curator [TRRUST]; PMID 10845904, 29087512
- LYZ: chromatin immunoprecipitation assay, inferred by curator [ReMap, TRRUST]; PMID 15504356, 29087512, 29126285
- MACROD1: chromatin immunoprecipitation assay, inferred by curator [ReMap, TRRUST]; PMID 29087512, 29126285, 18206366
- MAOB (monoamine oxidase B): chromatin immunoprecipitation assay, inferred by curator [ReMap, TRRUST]; PMID 20980443, 29126285, 29087512, 11259630
- MAT2A: chromatin immunoprecipitation assay, inferred by curator [ReMap, TRRUST]; PMID 11124935, 29087512, 29126285, 11427482
- MAT2B: chromatin immunoprecipitation assay, inferred by curator [ReMap, TRRUST]; PMID 11337507, 29087512, 29126285
- MCTS1: inferred by curator [TRRUST]; PMID 12938157, 29087512
- MDM2: chromatin immunoprecipitation assay, inferred by curator [ReMap, TRRUST]; PMID 17214373, 29126285, 18026875, 17634539, 29087512, 15550242 and 1 more
- ME1: chromatin immunoprecipitation assay, inferred by curator [ReMap, TRRUST]; PMID 9872397, 29087512, 29126285
- MET: chromatin immunoprecipitation assay, inferred by curator [ReMap, TRRUST]; PMID 11910354, 29087512, 29126285, 21831840
- MGMT: chromatin immunoprecipitation assay, inferred by curator [ReMap, TRRUST]; PMID 29126285, 29087512, 22675172
- MICA: inferred by curator [TRRUST]; PMID 29087512, 19139882
- MICB: inferred by curator [TRRUST]; PMID 23527639, 29087512, 19139882
- MIF: chromatin immunoprecipitation assay, inferred by curator [ReMap, TRRUST]; PMID 29087512, 29126285, 18034423
- MME: inferred by curator [TRRUST]; PMID 29087512, 14510963
- MMP11 (matrix metallopeptidase 11): chromatin immunoprecipitation assay, inferred by curator [ReMap, TRRUST]; PMID 29087512, 29126285, 22227581
- MMP14: chromatin immunoprecipitation assay, inferred by curator [ReMap, TRRUST]; PMID 29126285, 10721699, 15592504, 17534446, 29087512
- MMP2: inferred by curator [TRRUST]; PMID 15317818, 10506168, 21469139, 19853299, 29087512, 21045016
- MMP28: chromatin immunoprecipitation assay, inferred by curator [ReMap, TRRUST]; PMID 11574168, 29087512, 29126285
- MMP9: chromatin immunoprecipitation assay, inferred by curator [ReMap, TRRUST]; PMID 29126285, 18357389, 7860222, 21963718, 19616522, 11060311 and 1 more
- MMRN1: inferred by curator [TRRUST]; PMID 29087512, 15631312
- MNDA: chromatin immunoprecipitation assay, inferred by curator [ReMap, TRRUST]; PMID 29087512, 29126285, 8809111
- MPG: inferred by curator [TRRUST]; PMID 10563836, 29087512
- MPO: inferred by curator [TRRUST]; PMID 17521322, 8662930, 29087512, 12057865
- MT2A: chromatin immunoprecipitation assay, inferred by curator [ReMap, TRRUST]; PMID 29087512, 29126285, 11409902
- MTA1: chromatin immunoprecipitation assay, inferred by curator [ReMap, TRRUST]; PMID 21555589, 29087512, 29126285
- MUC2: inferred by curator [TRRUST]; PMID 11212251, 29087512, 12077147
- MUC4 (mucin 4, cell surface associated): inferred by curator [TRRUST]; PMID 29087512, 11418607
- MUC5AC: inferred by curator [TRRUST]; PMID 29087512, 12077147
- MUC6 (mucin 6, oligomeric mucus/gel-forming (gene/pseudogene)): inferred by curator [TRRUST]; PMID 29087512, 15979574
- MYBL1: inferred by curator [TRRUST]; PMID 10951586, 29087512
- MYBL2: chromatin immunoprecipitation assay, inferred by curator [ReMap, TRRUST]; PMID 29087512, 29126285, 15922873
- MYC: chromatin immunoprecipitation assay, inferred by curator [ReMap, TRRUST]; PMID 2057364, 8355712, 29087512, 29126285
- MYCN: chromatin immunoprecipitation assay, inferred by curator [ReMap, TRRUST]; PMID 14567977, 29126285, 21123453, 29087512, 22815527
- NANOS1: chromatin immunoprecipitation assay, inferred by curator [ReMap, TRRUST]; PMID 29087512, 29126285, 12237165
- NANOS3: chromatin immunoprecipitation assay, inferred by curator [ReMap, TRRUST]; PMID 29126285, 18624763, 15722551, 10713142, 12270858, 29087512
- NDUFV1: chromatin immunoprecipitation assay, inferred by curator [ReMap, TRRUST]; PMID 17786189, 29087512, 29126285
- NDUFV2: chromatin immunoprecipitation assay, inferred by curator [ReMap, TRRUST]; PMID 17786189, 29087512, 29126285
- NF1 (neurofibromin 1): chromatin immunoprecipitation assay, inferred by curator [ReMap, TRRUST]; PMID 10435592, 29087512, 29126285, 14647436
- NFKB1: chromatin immunoprecipitation assay, inferred by curator [ReMap, TRRUST]; PMID 9151857, 20538607, 29126285, 29087512
- NFKB2: chromatin immunoprecipitation assay, inferred by curator [ReMap, TRRUST]; PMID 29087512, 29126285, 7541912
- NKX2-1: inferred by curator [TRRUST]; PMID 10684967, 29087512
- NOL7: chromatin immunoprecipitation assay, inferred by curator [ReMap, TRRUST]; PMID 20206243, 29087512, 29126285
- NOS1 (nitric oxide synthase 1): inferred by curator [TRRUST]; PMID 29087512, 12237165
- NOS3: inferred by curator [TRRUST]; PMID 18624763, 10713142, 15722551, 12270858, 29087512
- NPY: inferred by curator [TRRUST]; PMID 2376581, 29087512
- NQO2: chromatin immunoprecipitation assay, inferred by curator [ReMap, TRRUST]; PMID 29087512, 29126285, 15451063, 11154737
- NR4A1: chromatin immunoprecipitation assay, inferred by curator [ReMap, TRRUST]; PMID 29087512, 29126285, 8961265
- NR5A1: inferred by curator [TRRUST]; PMID 29087512, 9013759
- NT5E: chromatin immunoprecipitation assay, inferred by curator [ReMap, TRRUST]; PMID 29087512, 29126285, 10428853
- OAT: chromatin immunoprecipitation assay, inferred by curator [ReMap, TRRUST]; PMID 29126285, 29087512, 2373169
- ODC1: chromatin immunoprecipitation assay, inferred by curator [ReMap, TRRUST]; PMID 8132514, 10448078, 29087512, 29126285
- OPRM1: inferred by curator [TRRUST]; PMID 29087512, 17990281, 11675004
- OXTR: chromatin immunoprecipitation assay, inferred by curator [ReMap, TRRUST]; PMID 29087512, 29126285, 22030357
- P2RX4: chromatin immunoprecipitation assay, inferred by curator [ReMap, TRRUST]; PMID 29087512, 29126285, 11299224
- P4HA1: chromatin immunoprecipitation assay, inferred by curator [ReMap, TRRUST]; PMID 21829524, 29087512, 29126285
- PADI1 (peptidyl arginine deiminase 1): inferred by curator [TRRUST]; PMID 17851584, 29087512
- PADI3: chromatin immunoprecipitation assay, inferred by curator [ReMap, TRRUST]; PMID 29087512, 16671893, 29126285
- PAX6: chromatin immunoprecipitation assay, inferred by curator [ReMap, TRRUST]; PMID 29087512, 29126285, 11574690
- PCK1: chromatin immunoprecipitation assay, inferred by curator [ReMap, TRRUST]; PMID 14744869, 29087512, 29126285
- PDE6A: inferred by curator [TRRUST]; PMID 29087512, 9770645
- PDE6B: inferred by curator [TRRUST]; PMID 11438531, 29087512
- PDGFB: chromatin immunoprecipitation assay, inferred by curator [ReMap, TRRUST]; PMID 22415074, 29087512, 29126285
- PDGFC: chromatin immunoprecipitation assay, inferred by curator [ReMap, TRRUST]; PMID 15247255, 29087512, 29126285
- PDHA1: chromatin immunoprecipitation assay, inferred by curator [ReMap, TRRUST]; PMID 29126285, 29087512, 8476854
- PDIA2: inferred by curator [TRRUST]; PMID 8503862, 29087512
- PELO: chromatin immunoprecipitation assay, inferred by curator [ReMap, TRRUST]; PMID 29087512, 29126285, 17669516
- PGLYRP2: chromatin immunoprecipitation assay, inferred by curator [ReMap, TRRUST]; PMID 29087512, 29126285, 16714290
- PGR: inferred by curator [TRRUST]; PMID 10894148, 29087512
- PHGDH: chromatin immunoprecipitation assay, inferred by curator [ReMap, TRRUST]; PMID 29126285, 29087512, 18378410
- PLAA: chromatin immunoprecipitation assay, inferred by curator [ReMap, TRRUST]; PMID 29087512, 29126285, 18291623
- PLAC1: chromatin immunoprecipitation assay, inferred by curator [ReMap, TRRUST]; PMID 29087512, 29126285, 19652226
- PLAT: chromatin immunoprecipitation assay, inferred by curator [ReMap, TRRUST]; PMID 21437359, 29087512, 29126285, 9851700
- PLAU: chromatin immunoprecipitation assay, inferred by curator [ReMap, TRRUST]; PMID 29087512, 10361124, 29126285
- PLAUR: inferred by curator [TRRUST]; PMID 17317820, 16261846, 11234878, 14660675, 29087512
- PNOC: inferred by curator [TRRUST]; PMID 12062800, 29087512
- POLD1: chromatin immunoprecipitation assay, inferred by curator [ReMap, TRRUST]; PMID 11375983, 29087512, 29126285
- POLD2: inferred by curator [TRRUST]; PMID 29087512, 10978529
- POLE2: chromatin immunoprecipitation assay, inferred by curator [ReMap, TRRUST]; PMID 29087512, 29126285, 11433027
- PON1: inferred by curator [TRRUST]; PMID 29087512, 15380450
- POR: chromatin immunoprecipitation assay, inferred by curator [ReMap, TRRUST]; PMID 29126285, 8660656, 10864447, 21900384, 29087512
- PPL: inferred by curator [TRRUST]; PMID 19583808, 29087512
- PPP2R2B: inferred by curator [TRRUST]; PMID 29087512, 20533062
- PRKCE: chromatin immunoprecipitation assay, inferred by curator [ReMap, TRRUST]; PMID 24825907, 29087512, 29126285
- PRM1: inferred by curator [TRRUST]; PMID 18721868, 29087512
- PRNP (prion protein (Kanno blood group)): chromatin immunoprecipitation assay, inferred by curator [ReMap, TRRUST]; PMID 29087512, 29126285, 18990686, 23131565
- PROM1: inferred by curator [TRRUST]; PMID 29087512, 22945648
- PRSS50: chromatin immunoprecipitation assay, inferred by curator [ReMap, TRRUST]; PMID 18462069, 29087512, 29126285
- PSEN1: chromatin immunoprecipitation assay, inferred by curator [ReMap, TRRUST]; PMID 29126285, 29087512, 10446206
- PSIP1: chromatin immunoprecipitation assay, inferred by curator [ReMap, TRRUST]; PMID 29087512, 29126285, 23386123, 22019592
- PTEN: chromatin immunoprecipitation assay, inferred by curator [ReMap, TRRUST]; PMID 29087512, 29126285, 22030357
- PTGES: chromatin immunoprecipitation assay, inferred by curator [ReMap, TRRUST]; PMID 29087512, 20688046, 29126285
- PTGIR: inferred by curator [TRRUST]; PMID 29087512, 19118563
- PTGS2: chromatin immunoprecipitation assay, inferred by curator [ReMap, TRRUST]; PMID 15767339, 29087512, 29126285
- PTHLH: inferred by curator [TRRUST]; PMID 8063775, 29087512
- PTK6: chromatin immunoprecipitation assay, inferred by curator [ReMap, TRRUST]; PMID 29087512, 29126285, 11997104
- PTN: inferred by curator [TRRUST]; PMID 29087512, 10962555
- PTTG1 (PTTG1 regulator of sister chromatid separation, securin): chromatin immunoprecipitation assay, inferred by curator [ReMap, TRRUST]; PMID 29087512, 29126285, 14644503, 18339849
- RARA: chromatin immunoprecipitation assay, inferred by curator [ReMap, TRRUST]; PMID 29087512, 29126285, 9626663
- RASSF1: chromatin immunoprecipitation assay, inferred by curator [ReMap, TRRUST]; PMID 29087512, 19450668, 29126285
- RECK: chromatin immunoprecipitation assay, inferred by curator [ReMap, TRRUST]; PMID 16377629, 29087512, 29126285, 17828469
- RECQL4: chromatin immunoprecipitation assay, inferred by curator [ReMap, TRRUST]; PMID 29087512, 15674334, 29126285, 10552928
- RELA: chromatin immunoprecipitation assay, inferred by curator [ReMap, TRRUST]; PMID 9151857, 29126285, 8450395, 20538607, 11964305, 29087512
- RETN: inferred by curator [TRRUST]; PMID 29087512, 20360975
- RGN: inferred by curator [TRRUST]; PMID 21526343, 29087512
- RORA: inferred by curator [TRRUST]; PMID 29087512, 14742449
- RPS3A: chromatin immunoprecipitation assay, inferred by curator [ReMap, TRRUST]; PMID 29126285, 29087512, 12463423
- SCNN1B: inferred by curator [TRRUST]; PMID 29087512, 11934701
- SCT: chromatin immunoprecipitation assay, inferred by curator [ReMap, TRRUST]; PMID 15118068, 29087512, 29126285
- SCTR: inferred by curator [TRRUST]; PMID 14645499, 29087512
- SERPINB5: chromatin immunoprecipitation assay, inferred by curator [ReMap, TRRUST]; PMID 29087512, 17376297, 29126285
- SERPINE1: chromatin immunoprecipitation assay, inferred by curator [ReMap, TRRUST]; PMID 29126285, 10880342, 15039136, 29087512, 11251188
- SGPL1: chromatin immunoprecipitation assay, inferred by curator [ReMap, TRRUST]; PMID 21184844, 29087512, 29126285
- SIGIRR: inferred by curator [TRRUST]; PMID 29087512, 21077278
- SIRT1: chromatin immunoprecipitation assay, inferred by curator [ReMap, TRRUST]; PMID 29126285, 29087512, 23843607
- SKP2: chromatin immunoprecipitation assay, inferred by curator [ReMap, TRRUST]; PMID 16969077, 29087512, 29126285, 19329185
- SLC13A4: inferred by curator [TRRUST]; PMID 23485456, 29087512
- SLC15A1: inferred by curator [TRRUST]; PMID 16616718, 29087512
- SLC19A1: inferred by curator [TRRUST]; PMID 29087512, 15652157
- SLC19A2 (solute carrier family 19 member 2): chromatin immunoprecipitation assay, inferred by curator [ReMap, TRRUST]; PMID 29087512, 29126285, 24525018
- SLC19A3: chromatin immunoprecipitation assay, inferred by curator [ReMap, TRRUST]; PMID 29126285, 23989004, 24525018, 15217784, 29087512
- SLC25A16: chromatin immunoprecipitation assay, inferred by curator [ReMap, TRRUST]; PMID 29126285, 29087512, 11369448
- SLC25A20 (solute carrier family 25 member 20): chromatin immunoprecipitation assay, inferred by curator [ReMap, TRRUST]; PMID 29087512, 29126285, 21130740
- SLC29A1: chromatin immunoprecipitation assay, inferred by curator [ReMap, TRRUST]; PMID 29087512, 18064606, 29126285
- SLC31A1: chromatin immunoprecipitation assay, inferred by curator [ReMap, TRRUST]; PMID 29087512, 29126285, 20159940
- SLC39A1: chromatin immunoprecipitation assay, inferred by curator [ReMap, TRRUST]; PMID 29087512, 19026724, 29126285
- SLC39A8: chromatin immunoprecipitation assay, inferred by curator [ReMap, TRRUST]; PMID 29087512, 18556457, 29126285
- SLC3A2: chromatin immunoprecipitation assay, inferred by curator [ReMap, TRRUST]; PMID 17023546, 29087512, 29126285
- SLC4A2: inferred by curator [TRRUST]; PMID 23121767, 29087512
- SLC5A8: inferred by curator [TRRUST]; PMID 20082847, 29087512
- SLC6A4: inferred by curator [TRRUST]; PMID 29087512, 22399227
- SLC7A5: chromatin immunoprecipitation assay, inferred by curator [ReMap, TRRUST]; PMID 17023546, 29087512, 29126285
- SLC9A2: chromatin immunoprecipitation assay, inferred by curator [ReMap, TRRUST]; PMID 29087512, 29126285, 11254504, 17561809
- SLTM: chromatin immunoprecipitation assay, inferred by curator [ReMap, TRRUST]; PMID 11910354, 29087512, 29126285, 21831840
- SMARCA1: chromatin immunoprecipitation assay, inferred by curator [ReMap, TRRUST]; PMID 29126285, 29087512, 18243132
- SMPD1 (sphingomyelin phosphodiesterase 1): chromatin immunoprecipitation assay, inferred by curator [ReMap, TRRUST]; PMID 29087512, 29126285, 10224156
- SNAP25: chromatin immunoprecipitation assay, inferred by curator [ReMap, TRRUST]; PMID 29087512, 18194215, 29126285
- SNAPC1: chromatin immunoprecipitation assay, inferred by curator [ReMap, TRRUST]; PMID 29087512, 9644240, 29126285
- SNRPN: chromatin immunoprecipitation assay, inferred by curator [ReMap, TRRUST]; PMID 29087512, 29126285, 16116039
- SOCS1: chromatin immunoprecipitation assay, inferred by curator [ReMap, TRRUST]; PMID 29087512, 29126285, 20644166
- SOD1: chromatin immunoprecipitation assay, inferred by curator [ReMap, TRRUST]; PMID 8921911, 11724400, 29126285, 29087512, 9867871
- SOD2: inferred by curator [TRRUST]; PMID 11853549, 18779124, 29087512, 23500038
- SOX3: chromatin immunoprecipitation assay, inferred by curator [ReMap, TRRUST]; PMID 29087512, 29126285, 15656994
- SOX9: chromatin immunoprecipitation assay, inferred by curator [ReMap, TRRUST]; PMID 29126285, 29087512, 17289023
- SP3: chromatin immunoprecipitation assay, inferred by curator [ReMap, TRRUST]; PMID 29126285, 29087512, 16024108
- SPN: chromatin immunoprecipitation assay, inferred by curator [ReMap, TRRUST]; PMID 29126285, 29087512, 8055899
- SPP1: chromatin immunoprecipitation assay, inferred by curator [ReMap, TRRUST]; PMID 29087512, 29126285, 11126367
- SPRY2: chromatin immunoprecipitation assay, inferred by curator [ReMap, TRRUST]; PMID 29126285, 29087512, 14644509
- SQSTM1: chromatin immunoprecipitation assay, inferred by curator [ReMap, TRRUST]; PMID 29087512, 29126285, 9762895
- SRC: chromatin immunoprecipitation assay, inferred by curator [ReMap, TRRUST]; PMID 19112177, 29087512, 29126285
- SREBF1: chromatin immunoprecipitation assay, inferred by curator [ReMap, TRRUST]; PMID 29087512, 20179320, 29126285, 15462672
- SRY: inferred by curator [TRRUST]; PMID 29087512, 9582429
- ST6GAL1 (ST6 beta-galactoside alpha-2,6-sialyltransferase 1): chromatin immunoprecipitation assay, inferred by curator [ReMap, TRRUST]; PMID 29126285, 29087512, 10814704
- STAR: chromatin immunoprecipitation assay, inferred by curator [ReMap, TRRUST]; PMID 11111087, 29087512, 29126285, 15129808
- STARD3: chromatin immunoprecipitation assay, inferred by curator [ReMap, TRRUST]; PMID 29126285, 29087512, 12802284
- STK11: chromatin immunoprecipitation assay, inferred by curator [ReMap, TRRUST]; PMID 22412893, 29087512, 29126285, 23995788
- SYP: chromatin immunoprecipitation assay, inferred by curator [ReMap, TRRUST]; PMID 29087512, 12492469, 29126285
- TAF7: chromatin immunoprecipitation assay, inferred by curator [ReMap, TRRUST]; PMID 29087512, 11340078, 29126285, 12364593
- TBX21: chromatin immunoprecipitation assay, inferred by curator [ReMap, TRRUST]; PMID 29087512, 29126285, 17075044
- TBXA2R: chromatin immunoprecipitation assay, inferred by curator [ReMap, TRRUST]; PMID 18698092, 29087512, 29126285
- TCN2: chromatin immunoprecipitation assay, inferred by curator [ReMap, TRRUST]; PMID 9774437, 29087512, 29126285
- TERF2: chromatin immunoprecipitation assay, inferred by curator [ReMap, TRRUST]; PMID 29087512, 29126285, 19783902
- TERT: chromatin immunoprecipitation assay, inferred by curator [ReMap, TRRUST]; PMID 19843528, 18093727, 18754863, 29126285, 19912441, 14611815 and 4 more
- TF: inferred by curator [TRRUST]; PMID 8548503, 29087512
- TFPI2: chromatin immunoprecipitation assay, inferred by curator [ReMap, TRRUST]; PMID 12446683, 29087512, 29126285
- TGFA (transforming growth factor alpha): chromatin immunoprecipitation assay, inferred by curator [ReMap, TRRUST]; PMID 29087512, 29126285, 10828826
- TGFB1: chromatin immunoprecipitation assay, inferred by curator [ReMap, TRRUST]; PMID 22415074, 29126285, 9580699, 2808430, 29087512
- TGFBR2: chromatin immunoprecipitation assay, inferred by curator [ReMap, TRRUST]; PMID 29087512, 29126285, 11687969, 10982796
- TGM4: inferred by curator [TRRUST]; PMID 10580145, 29087512
- TH: inferred by curator [TRRUST]; PMID 20124442, 29087512
- THBD: chromatin immunoprecipitation assay, inferred by curator [ReMap, TRRUST]; PMID 11036068, 22406829, 29126285, 29087512
- TICAM1: chromatin immunoprecipitation assay, inferred by curator [ReMap, TRRUST]; PMID 29087512, 14960149, 29126285
- TIMP1: chromatin immunoprecipitation assay, inferred by curator [ReMap, TRRUST]; PMID 22415074, 11830330, 29126285, 15048879, 29087512
- TIMP2: chromatin immunoprecipitation assay, inferred by curator [ReMap, TRRUST]; PMID 29087512, 29126285, 10764764
- TIMP3: chromatin immunoprecipitation assay, inferred by curator [ReMap, TRRUST]; PMID 29126285, 29087512, 20056610, 15468069
- TINF2: chromatin immunoprecipitation assay, inferred by curator [ReMap, TRRUST]; PMID 29087512, 29126285, 9399940
- TK1: chromatin immunoprecipitation assay, inferred by curator [ReMap, TRRUST]; PMID 29087512, 10502302, 29126285
- TLR2: inferred by curator [TRRUST]; PMID 29087512, 18423053, 18583567
- TMPO: chromatin immunoprecipitation assay, inferred by curator [ReMap, TRRUST]; PMID 29126285, 29087512, 19747485
- TNC: chromatin immunoprecipitation assay, inferred by curator [ReMap, TRRUST]; PMID 10618716, 29126285, 16245312, 15001984, 29087512
- TNF: chromatin immunoprecipitation assay, inferred by curator [ReMap, TRRUST]; PMID 29126285, 12759366, 10688670, 10913190, 29087512
- TNFRSF10B: chromatin immunoprecipitation assay, inferred by curator [ReMap, TRRUST]; PMID 29126285, 20354117, 18097593, 20515942, 29087512
- TNFSF10: chromatin immunoprecipitation assay, inferred by curator [ReMap, TRRUST]; PMID 29087512, 21603612, 29126285
- TNFSF14: chromatin immunoprecipitation assay, inferred by curator [ReMap, TRRUST]; PMID 12215452, 29087512, 29126285
- TNNI3: chromatin immunoprecipitation assay, inferred by curator [ReMap, TRRUST]; PMID 29087512, 29126285, 10652194
- TPMT: chromatin immunoprecipitation assay, inferred by curator [ReMap, TRRUST]; PMID 29087512, 29126285, 20350137
- TYMP: chromatin immunoprecipitation assay, inferred by curator [ReMap, TRRUST]; PMID 29126285, 29087512, 17805539
- TYMS: chromatin immunoprecipitation assay, inferred by curator [ReMap, TRRUST]; PMID 10875244, 9218479, 29087512, 29126285
- UBC: chromatin immunoprecipitation assay, inferred by curator [ReMap, TRRUST]; PMID 29087512, 19733223, 29126285
- UGCG: chromatin immunoprecipitation assay, inferred by curator [ReMap, TRRUST]; PMID 29087512, 29126285, 15342415
- UGDH: chromatin immunoprecipitation assay, inferred by curator [ReMap, TRRUST]; PMID 29087512, 29126285, 12682078, 16002992
- UGT1A4 (UDP glucuronosyltransferase family 1 member A4): inferred by curator [TRRUST]; PMID 19546240, 29087512
- UGT2B15 (UDP glucuronosyltransferase family 2 member B15): chromatin immunoprecipitation assay, inferred by curator [ReMap, TRRUST]; PMID 29087512, 20070244, 29126285
- USP7: chromatin immunoprecipitation assay, inferred by curator [ReMap, TRRUST]; PMID 29087512, 7642633, 29126285
- UTRN: chromatin immunoprecipitation assay, inferred by curator [ReMap, TRRUST]; PMID 29087512, 29126285, 11237613
- VAMP2: chromatin immunoprecipitation assay, inferred by curator [ReMap, TRRUST]; PMID 29126285, 29087512, 8774732
- VDR: chromatin immunoprecipitation assay, inferred by curator [ReMap, TRRUST]; PMID 29087512, 15664452, 29126285
- VEGFA: chromatin immunoprecipitation assay, inferred by curator [ReMap, TRRUST]; PMID 16982770, 29126285, 23369005, 10816575, 15342781, 15217947 and 11 more
- VIM: chromatin immunoprecipitation assay, inferred by curator [ReMap, TRRUST]; PMID 12771217, 29087512, 29126285
- WAS: chromatin immunoprecipitation assay, inferred by curator [ReMap, TRRUST]; PMID 10066431, 29087512, 29126285
- WIF1 (Wnt inhibitory factor 1): inferred by curator [TRRUST]; PMID 29087512, 18701434
- WRN: chromatin immunoprecipitation assay, inferred by curator [ReMap, TRRUST]; PMID 29087512, 29126285, 11896071
- WT1: chromatin immunoprecipitation assay, inferred by curator [ReMap, TRRUST]; PMID 18064385, 29087512, 29126285
- XIAP: chromatin immunoprecipitation assay, inferred by curator [ReMap, TRRUST]; PMID 29087512, 29126285, 17121920
- XPC: chromatin immunoprecipitation assay, inferred by curator [ReMap, TRRUST]; PMID 19934262, 21507255, 29087512, 29126285
- YY1: chromatin immunoprecipitation assay, inferred by curator [ReMap, TRRUST]; PMID 22553354, 29087512, 29126285

Transcription factor: DAND5 (DAN domain BMP antagonist family member 5)
